Organism: Schizosaccharomyces pombe
Source: PomBase single-locus phenotype annotations

Genes whose perturbation gives this phenotype (2):
- cdc4 (myosin II light chain cdc4): cdc4-377 (unknown, Not assayed or wild type, microscopy) PMID:9105045
- rng2 (IQ motif containing GTPase activating protein): rng2-D5 (amino_acid_mutation, Not assayed or wild type, microscopy) PMID:23615450

Further genes annotated to more specific terms (13):
arf6, ark1, cdc15, cdc16, cdr2, gef2, mid1, myo2, nod1, pom1, syt22, vps4, wee1

Phenotype: abnormal protein localization to medial cortical node
A cell phenotype observed in the vegetative growth phase of the life cycle in which the localization of a protein to the medial cortical nodes is abnormal.
Identifier: FYPO:0003289
Synonyms: abnormal protein localisation to medial cortical node; abnormal protein localization to cortical medial dot; abnormal protein localization to medial cortical node during vegetative growth; abnormal protein localization to medial cortical nodes
Parent terms: is a abnormal protein localization during vegetative growth
Child terms with annotated genes: abolished protein localization to medial cortical node (11); decreased protein localization to medial cortical node (8); increased protein localization to medial cortical node (3); decreased duration of protein localization to medial cortical node (1); narrow protein radial density distribution in medial cortical node during mitotic interphase (1); narrow protein radial density distribution in medial cortical node during mitotic anaphase B (1); delayed onset of protein localization to medial cortical node (1)
